Relations of Homo sapiens ARFGAP1 in curated interaction databases, through Pathway Commons

ARFGAP1 interacts with AGTR1 (IntAct/BioGRID) [PMID 28298427]; AHCY (IntAct) [PMID 28877994]; AP1B1 (IntAct/BioGRID) [PMID 28514442, 33961781]; AP2A1 (IntAct/BioGRID) [PMID 28514442, 33961781]; AP2A2 (IntAct/BioGRID) [PMID 28514442, 33961781]; AP2B1 (IntAct/BioGRID) [PMID 28514442, 33961781]; AP2M1 (IntAct/BioGRID) [PMID 28514442, 33961781]; AP2S1 (IntAct/BioGRID) [PMID 28514442, 33961781]; APBB2 (IntAct) [PMID 32814053]; APOB (BioGRID) [PMID 21988832]; APOC3 (BioGRID) [PMID 21988832]; APOE (BioGRID) [PMID 21988832]; APP (BioGRID) [PMID 21832049]; ARF1 (BioGRID/HPRD) [PMID 9733781, 16332543, 19020038, 26344197]; ARFGAP2 (BioGRID) [PMID 26344197]; ARFGAP3 (BioGRID) [PMID 26344197]; ARL1 (BioGRID) [PMID 35844135]; ASB10 (IntAct/BioGRID) [PMID 21988832]; ATG2A (IntAct) [PMID 31412244]; ATXN1 (IntAct) [PMID 32814053]; AURKA (IntAct/BioGRID) [PMID 26186194, 28514442, 32989298, 33961781]; BICD1 (BioGRID) [PMID 28718761]; CARM1 (IntAct/BioGRID) [PMID 28514442]; CD2AP (BioGRID) [PMID 35271311]; CFAP184 (BioGRID) [PMID 33961781].
ARFGAP1 interacts with CFTR (IntAct) [PMID 31324722, 36012204]; COPA (BioGRID/HPRD) [PMID 12379802]; COPG2 (BioGRID) [PMID 35271311]; COPS5 (IntAct/BioGRID) [PMID 21988832]; CRMP1 (IntAct/BioGRID) [PMID 28514442, 33961781]; CRYAA (BioGRID) [PMID 24453475]; CSNK1D (HPRD) [PMID 12181329]; CTTN (IntAct) [PMID 28877994]; CYTH2 (HPRD) [PMID 9476900]; DCAF15 (BioGRID) [PMID 31452512]; DIP2B (IntAct/BioGRID) [PMID 28514442, 33961781]; DLG3 (BioGRID) [PMID 26344197]; DYNC1LI2 (BioGRID) [PMID 28718761]; ESR2 (BioGRID) [PMID 29509190]; EZR (IntAct/BioGRID) [PMID 29568061]; FAM20C (BioGRID) [PMID 32149426]; FGB (BioGRID) [PMID 33961781]; FGFR4 (IntAct/BioGRID) [PMID 35384245]; FNTA (IntAct/BioGRID) [PMID 28514442, 33961781]; FNTB (IntAct/BioGRID) [PMID 28514442, 33961781]; FOS (IntAct/BioGRID) [PMID 25416956]; FOXO1 (BioGRID) [PMID 36964488]; GABARAPL2 (IntAct/BioGRID) [PMID 25416956, 32296183]; GBF1 (BioGRID) [PMID 31519766]; GFAP (IntAct) [PMID 32814053].
ARFGAP1 interacts with GRN (IntAct/BioGRID) [PMID 25416956, 25910212]; GSTM5 (IntAct/BioGRID) [PMID 26186194, 28514442, 33961781]; HK1 (BioGRID) [PMID 22863883]; HNF4A (BIND) [PMID 14988562]; HOXD8 (IntAct) [PMID 12519790]; HRAS (IntAct/BioGRID) [PMID 30194290, 30655611]; HSPA1A (BioGRID) [PMID 32687490]; HSPA1B (BioGRID) [PMID 32687490]; HSPA7 (BioGRID) [PMID 32687490]; HSPA8 (BioGRID) [PMID 32687490]; INPPL1 (IntAct/BioGRID) [PMID 28514442, 33961781]; KBTBD4 (BioGRID) [PMID 33417871]; KDELR1 (BioGRID/HPRD) [PMID 9405360, 11703931]; KRAS (IntAct) [PMID 30194290]; KRTAP10-9 (IntAct/BioGRID) [PMID 25416956]; KRTAP3-2 (IntAct/BioGRID) [PMID 25416956]; KRTAP9-2 (IntAct/BioGRID) [PMID 25416956]; LAMP1 (BioGRID) [PMID 35271311]; LASP1 (BioGRID) [PMID 26344197]; LRRK2 (IntAct/BioGRID) [PMID 22363216, 22423108, 29513927]; MAP1LC3B (IntAct/BioGRID) [PMID 21900206]; MAU2 (IntAct/BioGRID) [PMID 28514442, 33961781]; MED27 (IntAct/BioGRID) [PMID 21988832]; MIRLET7A1 (BioGRID) [PMID 25457611]; MSN (IntAct) [PMID 22363216].
ARFGAP1 interacts with MYC (IntAct/BioGRID) [PMID 21150319, 36424410]; NAA40 (BioGRID) [PMID 33916271]; NAPA (IntAct) [PMID 28877994]; NAPG (IntAct) [PMID 28877994]; NIPBL (IntAct/BioGRID) [PMID 28514442, 33961781]; NOS3 (IntAct) [PMID 32814053]; NRAS (IntAct/BioGRID) [PMID 30194290]; OPTN (BioGRID) [PMID 33545068]; PACC1 (IntAct/BioGRID) [PMID 28514442, 33961781]; PARP1 (BioGRID) [PMID 35013556]; PHGDH (IntAct) [PMID 28877994]; PHLPP1 (BioGRID) [PMID 33397691]; PLEKHA7 (IntAct) [PMID 28877994]; PML (BioGRID) [PMID 34795231]; POTEF (IntAct/BioGRID) [PMID 28514442, 33961781]; PRKACB (IntAct/BioGRID) [PMID 21988832]; PRKN (BioGRID) [PMID 35256949]; PYCR3 (BioGRID) [PMID 33961781]; RAB11A (BioGRID) [PMID 37232246]; RAB23 (IntAct/BioGRID) [PMID 21988832]; RAB25 (BioGRID) [PMID 37232246]; RABGAP1L (IntAct/BioGRID) [PMID 25814554]; RAD52 (BioGRID) [PMID 19338310]; RASIP1 (IntAct/BioGRID) [PMID 21988832]; RDH12 (BioGRID) [PMID 26186194].
ARFGAP1 interacts with REEP5 (BioGRID) [PMID 21988832]; RFC3 (IntAct/BioGRID) [PMID 21988832]; RGS2 (IntAct/BioGRID/HPRD) [PMID 16169070]; RIC8A (IntAct/BioGRID) [PMID 28514442]; RNF43 (BioGRID) [PMID 34702444]; RPL11 (IntAct/BioGRID) [PMID 21988832]; RPL22 (BioGRID) [PMID 22863883]; RPN1 (IntAct) [PMID 28877994]; RPRD1B (IntAct) [PMID 28877994]; RPSA (IntAct) [PMID 28877994]; RRBP1 (IntAct) [PMID 28877994]; RSPRY1 (IntAct) [PMID 28877994]; SAFB (IntAct) [PMID 28877994]; SDC4 (IntAct) [PMID 28877994]; SEC13 (IntAct) [PMID 28877994]; SEC23A (IntAct) [PMID 28877994]; SEC23B (IntAct) [PMID 28877994]; SEC24C (IntAct) [PMID 28877994]; SEC61B (BioGRID) [PMID 32788342]; SEC63 (IntAct/BioGRID) [PMID 28514442, 33961781]; SEH1L (IntAct) [PMID 28877994]; SEMA7A (IntAct) [PMID 28877994]; SEPHS1 (IntAct) [PMID 28877994]; SEPTIN2 (IntAct) [PMID 28877994]; SEPTIN7 (IntAct) [PMID 28877994].
ARFGAP1 interacts with SERPINH1 (IntAct) [PMID 28877994]; SET (IntAct) [PMID 28877994]; SETD1A (IntAct) [PMID 28877994]; SF1 (IntAct) [PMID 28877994]; SFPQ (IntAct) [PMID 28877994]; SGF29 (IntAct) [PMID 28877994]; SGTA (IntAct) [PMID 28877994]; SH3GL1 (IntAct) [PMID 28877994]; SH3KBP1 (IntAct) [PMID 28877994]; SHKBP1 (IntAct) [PMID 28877994]; SIPA1L3 (IntAct) [PMID 28877994]; SLBP (IntAct) [PMID 28877994]; SLC25A21-AS1 (BioGRID) [PMID 36717926]; SLC6A1 (BioGRID) [PMID 19020038]; SMN1 (IntAct/BioGRID) [PMID 21900206, 28877994]; SMN2 (IntAct/BioGRID) [PMID 21900206, 28877994]; SMTN (IntAct) [PMID 28877994]; SNCA (IntAct) [PMID 32814053]; SND1 (BioGRID) [PMID 33961781]; SNRNP70 (IntAct) [PMID 28877994]; SNW1 (IntAct) [PMID 28877994]; SNX9 (IntAct) [PMID 28877994]; SORBS1 (IntAct) [PMID 28877994]; SORBS2 (IntAct) [PMID 28877994]; SPAG9 (IntAct/BioGRID) [PMID 28514442, 33961781].
ARFGAP1 interacts with SPINT1 (IntAct) [PMID 28877994]; SPRED2 (BioGRID) [PMID 33961781]; SPTAN1 (IntAct) [PMID 28877994]; SPTBN1 (IntAct) [PMID 28877994]; SQSTM1 (IntAct) [PMID 28877994]; SRC (IntAct) [PMID 28877994]; SRRM2 (IntAct) [PMID 28877994]; SRRT (IntAct) [PMID 28877994]; SSR1 (IntAct) [PMID 28877994]; STAT3 (IntAct/BioGRID) [PMID 35140242]; STOML2 (IntAct) [PMID 28877994]; STON2 (IntAct) [PMID 28877994]; STX5 (IntAct/BioGRID) [PMID 28514442, 33961781]; TCEA1 (BioGRID) [PMID 26344197]; TFRC (BioGRID) [PMID 21499258]; TGFA (BioGRID) [PMID 33961781]; TGFBRAP1 (IntAct/BioGRID) [PMID 28514442, 33961781]; TIPARP (BioGRID) [PMID 35439318]; TK1 (IntAct/BioGRID) [PMID 21900206]; TMED2 (HPRD) [PMID 11703931]; TNFSF13B (IntAct/BioGRID) [PMID 30833792]; TRIM23 (IntAct/BioGRID) [PMID 25416956]; TRIM31 (BioGRID) [PMID 34650049]; TRIM67 (BioGRID) [PMID 36215168]; UCHL1 (IntAct) [PMID 32814053].
ARFGAP1 interacts with UFSP2 (IntAct/BioGRID) [PMID 28514442, 33961781]; WDR5 (BioGRID) [PMID 33022573]; XPO1 (BioGRID) [PMID 26673895]; YWHAH (IntAct/BioGRID) [PMID 36931259].